Organism: Mus musculus
Source: Enrichr library Mouse Gene Atlas
Set type: genes expressed above or below average in a tissue or tissue sample
Resource: http://biogps.org/downloads/

Genes (103):
2810001G20Rik, 2900046L07Rik, 4930403O18Rik, 4930429L21Rik, 4930432B10Rik, 4930554H23Rik, 4930565D16Rik, 4933415B22RIK, 5330439A09Rik, 6720418B01Rik, A130038J17Rik, A130082M07RIK, A630038E17Rik, AA388235, Abhd5, Ccr9, Adgrg5, AI661384, Amigo2, Atad1, Atad2, Atg12, AU022255, Avl9, AW061096,
BB165335, BC026513, Bloc1s4, C76472, C77681, C79798, C80678, C86544, Cd164, Cd3g, Cd8a, Cd8b1, Cdc23, Chek1, Cops3, Cpap, Crppa, Cxcr6, D1Ertd228e, E130102C15Rik, E130112B07Rik, Eif4g3, Exoc5, Gfpt1, Glrx3,
Gpr161, Grap2, Gstm7, Hdhd5, Helz, Igflr1, Igh-VJ558, Itgae, Itk, Kptn, Krt33a, Lcn4, Lef1, Mamdc4, Mbtps1, Napg, Ncor1, Nlrc3, Nt5c3, Pdk1, Phactr4, Pold3, Ppp3cb, Prkra, Psmd7,
Ptcra, Rapgef3, Rgs3, Safb, Scart2, Scrt2, Selenot, Septin6, Sh2d2a, Siah1a, Slc2a4rg-ps, Smn1, Snai3, Spred2, Tardbp, Tcrb-J, Tiprl, Tmie, Tsr3, Ubash3a, Urb1, Vmn1r13, Vmn2r-ps129, Vps13d, Wdr89,
Zbtb44, Zfp286, Zfp53

Gene set: thymocyte SP CD8+
